Organism: Homo sapiens
Source: Enrichr library Orphanet Augmented 2021
Set type: genes associated with a disease
Resource: http://www.orphadata.org/

Genes (103):
- ABLIM2 (actin binding LIM protein family member 2)
- ACTC1 (actin alpha cardiac muscle 1)
- ACTN2 (actinin alpha 2)
- ACTN3 (actinin alpha 3)
- ADAMTS10 (ADAM metallopeptidase with thrombospondin type 1 motif 10)
- ADCY2 (adenylate cyclase 2)
- ADCYAP1R1 (ADCYAP receptor type I)
- APBB1 (amyloid beta precursor protein binding family B member 1)
- ATP1A2 (ATPase Na+/K+ transporting subunit alpha 2)
- BIN1 (bridging integrator 1)
- C10orf71 (chromosome 10 open reading frame 71)
- CACNA1C (calcium voltage-gated channel subunit alpha1 C)
- CACNA1S (calcium voltage-gated channel subunit alpha1 S)
- CACNB1 (calcium voltage-gated channel auxiliary subunit beta 1)
- CADM3 (cell adhesion molecule 3)
- CAMK2A (calcium/calmodulin dependent protein kinase II alpha)
- CAND2 (cullin associated and neddylation dissociated 2 (putative))
- CARNS1 (carnosine synthase 1)
- CASQ1 (calsequestrin 1)
- CASQ2 (calsequestrin 2)
- CASTOR3P (CASTOR family member 3, pseudogene)
- CDH20 (cadherin 20)
- CKM (creatine kinase, M-type)
- COL5A3 (collagen type V alpha 3 chain)
- CORO6 (coronin 6)
- COX6A2 (cytochrome c oxidase subunit 6A2)
- CTNNA3 (catenin alpha 3)
- DCHS1 (dachsous cadherin-related 1)
- DES (desmin)
- DHRS7C (dehydrogenase/reductase 7C)
- DUSP26 (dual specificity phosphatase 26)
- FAM131B (family with sequence similarity 131 member B)
- FHL1 (four and a half LIM domains 1)
- FNDC5 (fibronectin type III domain containing 5)
- FXYD1 (FXYD domain containing ion transport regulator 1)
- GABBR1 (gamma-aminobutyric acid type B receptor subunit 1)
- GALNT17 (polypeptide N-acetylgalactosaminyltransferase 17)
- GPRASP1 (G protein-coupled receptor associated sorting protein 1)
- GSTM2 (glutathione S-transferase mu 2)
- HHATL (hedgehog acyltransferase like)
- HPCAL4 (hippocalcin like 4)
- IQSEC3 (IQ motif and Sec7 domain ArfGEF 3)
- KCNA2 (potassium voltage-gated channel subfamily A member 2)
- KCNA5 (potassium voltage-gated channel subfamily A member 5)
- KCNT1 (potassium sodium-activated channel subfamily T member 1)
- KIF1B (kinesin family member 1B)
- KLC1 (kinesin light chain 1)
- KLHL3 (kelch like family member 3)
- KLHL34 (kelch like family member 34)
- KLHL40 (kelch like family member 40)
- LCNL1 (lipocalin like 1)
- LDB3 (LIM domain binding 3)
- LGI4 (leucine rich repeat LGI family member 4)
- LMOD2 (leiomodin 2)
- LRRC3B (leucine rich repeat containing 3B)
- MYF6 (myogenic factor 6)
- MYH2 (myosin heavy chain 2)
- MYH7 (myosin heavy chain 7)
- MYH7B (myosin heavy chain 7B)
- MYL1 (myosin light chain 1)
- MYL3 (myosin light chain 3)
- MYO18A (myosin XVIIIA)
- MYOM1 (myomesin 1)
- NCAM1 (neural cell adhesion molecule 1)
- NEB (nebulin)
- NT5C1A (5'-nucleotidase, cytosolic IA)
- OBSCN (obscurin, cytoskeletal calmodulin and titin-interacting RhoGEF)
- PDE4DIP (phosphodiesterase 4D interacting protein)
- PDZD4 (PDZ domain containing 4)
- PGAM2 (phosphoglycerate mutase 2)
- PKD1 (polycystin 1, transient receptor potential channel interacting)
- PNMA3 (PNMA family member 3)
- PNMA8B (PNMA family member 8B)
- POU6F1 (POU class 6 homeobox 1)
- PPFIA4 (PPFI scaffold protein A4)
- PPP1R12B (protein phosphatase 1 regulatory subunit 12B)
- PTGDS (prostaglandin D2 synthase)
- PTPN5 (protein tyrosine phosphatase non-receptor type 5)
- PYGM (glycogen phosphorylase, muscle associated)
- RASA4 (RAS p21 protein activator 4)
- RBFOX1 (RNA binding fox-1 homolog 1)
- RCAN2 (regulator of calcineurin 2)
- RGMA (repulsive guidance molecule BMP co-receptor a)
- RNF112 (ring finger protein 112)
- RPL7P3 (ribosomal protein L7 pseudogene 3)
- RYR1 (ryanodine receptor 1)
- RYR3 (ryanodine receptor 3)
- SEMA6C (semaphorin 6C)
- SGCA (sarcoglycan alpha)
- SHISA6 (shisa family member 6)
- SLN (sarcolipin)
- SMARCD3 (SWI/SNF related BAF chromatin remodeling complex subunit D3)
- SMYD1 (SET and MYND domain containing 1)
- SNPH (syntaphilin)
- SORCS3 (sortilin related VPS10 domain containing receptor 3)
- SPEG (striated muscle enriched protein kinase)
- SYNE1 (spectrin repeat containing nuclear envelope protein 1)
- THBS4 (thrombospondin 4)
- TMEM132C (transmembrane protein 132C)
- TRDN (triadin)
- TTN (titin)
- UNC45B (unc-45 myosin chaperone B)
- ZNF853 (zinc finger protein 853)

Gene list: Autosomal recessive centronuclear myopathy ORPHA:169186
